# SETD7

Organism: Homo sapiens
Source: miEAA, NPInter mature

microRNAs (48):
- hsa-miR-105-3p
- hsa-miR-10b-3p
- hsa-miR-1227-3p
- hsa-miR-1267
- hsa-miR-1278
- hsa-miR-1303
- hsa-miR-1324
- hsa-miR-138-1-3p
- hsa-miR-141-3p
- hsa-miR-186-3p
- hsa-miR-187-3p
- hsa-miR-1914-3p
- hsa-miR-198
- hsa-miR-200a-3p
- hsa-miR-200b-3p
- hsa-miR-200c-3p
- hsa-miR-219a-1-3p
- hsa-miR-224-3p
- hsa-miR-25-3p
- hsa-miR-27a-3p
- hsa-miR-27b-3p
- hsa-miR-28-3p
- hsa-miR-30b-3p
- hsa-miR-3123
- hsa-miR-3170
- hsa-miR-32-3p
- hsa-miR-33a-3p
- hsa-miR-33b-3p
- hsa-miR-363-3p
- hsa-miR-367-3p
- hsa-miR-374c-5p
- hsa-miR-4270
- hsa-miR-4282
- hsa-miR-429
- hsa-miR-450b-3p
- hsa-miR-4782-3p
- hsa-miR-494-3p
- hsa-miR-508-3p
- hsa-miR-548b-3p
- hsa-miR-548d-3p
- hsa-miR-568
- hsa-miR-607
- hsa-miR-626
- hsa-miR-655-3p
- hsa-miR-6766-3p
- hsa-miR-6835-3p
- hsa-miR-92a-1-5p
- hsa-miR-92b-3p
